# TP53INP1

Organism: Homo sapiens
Source: miEAA, NPInter mature

microRNAs (107):
hsa-miR-106a-3p hsa-miR-106b-3p hsa-miR-1197 hsa-miR-1228-3p hsa-miR-124-3p hsa-miR-125a-3p hsa-miR-125b-1-3p hsa-miR-125b-5p hsa-miR-126-3p hsa-miR-1278 hsa-miR-129-1-3p hsa-miR-129-2-3p hsa-miR-1297 hsa-miR-1323 hsa-miR-142-3p hsa-miR-143-3p hsa-miR-148a-3p hsa-miR-148b-3p hsa-miR-150-3p hsa-miR-152-3p hsa-miR-155-3p hsa-miR-17-3p hsa-miR-190a-5p hsa-miR-193a-3p hsa-miR-193b-3p
hsa-miR-19a-3p hsa-miR-19b-1-5p hsa-miR-204-5p hsa-miR-2054 hsa-miR-20a-3p hsa-miR-20b-3p hsa-miR-211-5p hsa-miR-216b-5p hsa-miR-218-1-3p hsa-miR-22-3p hsa-miR-26a-2-3p hsa-miR-26b-3p hsa-miR-29a-3p hsa-miR-29b-2-5p hsa-miR-29c-3p hsa-miR-3065-3p hsa-miR-30a-3p hsa-miR-30b-3p hsa-miR-30c-1-3p hsa-miR-30d-3p hsa-miR-30e-3p hsa-miR-3133 hsa-miR-3136-5p hsa-miR-3176 hsa-miR-32-3p
hsa-miR-328-3p hsa-miR-329-3p hsa-miR-33a-3p hsa-miR-33b-3p hsa-miR-34b-3p hsa-miR-362-3p hsa-miR-367-3p hsa-miR-379-3p hsa-miR-411-3p hsa-miR-4251 hsa-miR-4275 hsa-miR-4311 hsa-miR-4314 hsa-miR-4319 hsa-miR-432-3p hsa-miR-4324 hsa-miR-4465 hsa-miR-449c-3p hsa-miR-452-3p hsa-miR-493-3p hsa-miR-495-3p hsa-miR-501-3p hsa-miR-502-3p hsa-miR-504-5p hsa-miR-506-3p
hsa-miR-513a-3p hsa-miR-516b-3p hsa-miR-518c-3p hsa-miR-519d-3p hsa-miR-520d-3p hsa-miR-524-3p hsa-miR-526b-3p hsa-miR-542-3p hsa-miR-548a-3p hsa-miR-548e-3p hsa-miR-548f-3p hsa-miR-548g-3p hsa-miR-548k hsa-miR-548o-3p hsa-miR-548t-5p hsa-miR-552-3p hsa-miR-5590-3p hsa-miR-570-3p hsa-miR-577 hsa-miR-580-3p hsa-miR-614 hsa-miR-636 hsa-miR-767-3p hsa-miR-873-5p hsa-miR-875-3p
hsa-miR-888-3p hsa-miR-921 hsa-miR-93-3p hsa-miR-938 hsa-miR-942-5p hsa-miR-944 hsa-miR-96-3p
